Organism: Macaca mulatta
Source: Gene Ontology annotations
Aspect: biological process
Evidence codes: IBA biological aspect of ancestor; IEA electronic annotation

Genes annotated directly (2):
- GOT1 (glutamic-oxaloacetic transaminase 1): involved in, IEA
- GOT2 (glutamic-oxaloacetic transaminase 2): involved in, IBA; IEA

GO term: L-aspartate catabolic process
The chemical reactions and pathways resulting in the breakdown of L-aspartate.
Identifier: GO:0006533
Synonyms: aspartate breakdown; aspartate catabolism; aspartate degradation
Parent terms: is a aspartate metabolic process; is a amino acid catabolic process; is a dicarboxylic acid catabolic process; is a proteinogenic amino acid catabolic process
